Organism: Danio rerio
Source: Alliance of Genome Resources disease annotations
Evidence codes: IEA electronic annotation

Associated genes (1):
- gfpt1 (glutamine--fructose-6-phosphate transaminase 1): implicated via orthology, IEA based on GFPT1 (Hsa), Gfpt1 (Mmu)

Disease: congenital myasthenic syndrome 12
A congenital myasthenic syndrome characterized by autosomal recessive inheritance of onset of proximal muscle weakness in the first decade that generally responds well to acetylcholinesterase inhibitor treatment that has material basis in homozygous or compound heterozygous mutation in the GFPT1 gene on chromosome 2p13.
Identifier: DOID:0110660
Synonyms: CMS12; CMSTA1; congenital myasthenia 12 with tubular aggregates; Myasthenic Syndrome, Congenital, with Tubular Aggregates 1
Parent terms: is a autosomal recessive disease; is a congenital myasthenic syndrome
